# double-strand break repair via nonhomologous end joining

Organism: Xenopus laevis
Source: Gene Ontology annotations
Aspect: biological process
Evidence codes: IEA electronic annotation; IMP mutant phenotype; ISS sequence or structural similarity

The repair of a double-strand break in DNA in which the two broken ends are rejoined with little or no sequence complementarity. Information at the DNA ends may be lost due to the modification of broken DNA ends. This term covers instances of separate pathways, called classical (or canonical) and alternative nonhomologous end joining (C-NHEJ and A-NHEJ). These in turn may further branch into sub-pathways, but evidence is still unclear.

Genes annotated directly (1):
- prkdc.L (protein kinase, DNA-activated, catalytic subunit L homeolog): acts upstream of or within, IMP PMID:27324260; IEA

Genes annotated directly: acts upstream of or within, ISS (4):
rnf8.L, mre11.L, pola1.S, rnf8.S

Genes annotated directly: acts upstream of or within, IEA (6):
nhej1.S, xrcc4.L, xrcc1.L, tp53bp1.L, xrcc6.L, xrcc5.L

Further genes annotated to more specific terms (3):
polq.L, topbp1.L, lig3.L

Identifier: GO:0006303
Synonyms: NHEJ
Parent terms: is a double-strand break repair
Child terms with annotated genes: double-strand break repair via alternative nonhomologous end joining (3)
